Set: Zafirlukast
Species: Homo sapiens
Database: Harmonizome dataset HMDB Metabolites of Enzymes
Description: A carbamate ester that has formula C31H33N3O6S. (Chemical Entities of Biological Interest Ontology, CHEBI_10100)
Link: http://www.hmdb.ca/metabolites/HMDB14689
Set type: metabolite
Association: protein-metabolite associations by manual literature curation
Measurement: association by literature curation

Genes (9):
- CYP1A2 (cytochrome P450 family 1 subfamily A member 2)
- CYP2C19 (cytochrome P450 family 2 subfamily C member 19)
- CYP2C8 (cytochrome P450 family 2 subfamily C member 8)
- CYP2C9 (cytochrome P450 family 2 subfamily C member 9)
- CYP2D6 (cytochrome P450 family 2 subfamily D member 6 (gene/pseudogene))
- CYP2E1 (cytochrome P450 family 2 subfamily E member 1)
- CYP3A4 (cytochrome P450 family 3 subfamily A member 4)
- CYSLTR1 (cysteinyl leukotriene receptor 1)
- PTGS1 (prostaglandin-endoperoxide synthase 1)
